Gene set: protein localization to postsynaptic membrane (GO:1903539)
Species: Caenorhabditis elegans
Database: WormEnrichr library GO Biological Process AutoRIF Predicted zscore
Set type: genes predicted for the term from their co-expression with genes already linked to it

Genes (200):
abts-3, acy-1, aex-3, arcp-1, atgp-1, B0198.3, bam-2, bug-1, C02B10.3, C03H5.6, C11E4.6, C26D10.6, C29H12.6, C35E7.4, cah-6, camt-1, ccb-1, cdh-1, cdk-14, cdka-1, cest-19, cfi-1, cha-1, che-12, che-3,
ckr-2, cla-1, clip-1, cpna-5, ctbp-1, cutl-26, dep-1, dgk-1, dgk-3, dgk-5, DH11.5, dlk-1, dmsr-1, dmsr-8, dop-5, dyc-1, dyn-1, egl-10, egl-19, egl-2, egl-30, egl-8, exc-7, F10E7.9, F21D12.3,
F28E10.1, F32B5.7, F33G12.6, F42C5.9, F54C8.6, F54E4.3, F54G2.1, feh-1, fmil-1, frm-3, frm-8, gar-2, gar-3, gbb-1, gbb-2, gfrl-1, glc-3, gpa-7, gpcp-1, H01G02.3, H10E21.5, H11E01.3, hda-4, hif-1, hlh-30,
ida-1, ilcr-1, inx-1, jac-1, jip-1, jnk-1, jph-1, K05F1.6, K09F5.6, kin-1, kin-2, kin-29, klp-4, lad-2, ldb-1, lec-3, lev-10, lgc-39, lge-1, lim-9, lin-14, lin-2, lron-14, M03C11.1, madd-2,
madd-4, mapk-15, marc-5, max-1, mfsd-6, mig-39, mpz-1, nca-2, ncx-4, nep-11, nep-21, nep-26, nhr-1, nlr-1, nrsn-1, nrx-1, nssp-60, nssp-70, pde-1, pde-4, pef-1, pitp-1, pkc-1, plc-1, pll-1,
plx-2, ptl-1, ptp-1, ptp-3, ptr-5, qui-1, rbf-1, rgs-6, rhgf-1, rig-3, rpm-1, rpy-1, rrc-1, sad-1, seb-3, sem-4, shl-1, sipa-1, slo-1, sng-1, sol-1, spv-1, stn-1, syd-1, syg-1,
T13H5.1, T23F2.2, T28D6.4, T28D6.5, tag-180, tag-278, tax-6, tbc-16, tmc-1, tom-1, tpa-1, trk-1, twk-2, ubc-17, unc-1, unc-10, unc-103, unc-104, unc-13, unc-14, unc-16, unc-17, unc-18, unc-2, unc-36,
unc-41, unc-43, unc-44, unc-53, unc-7, unc-70, unc-73, unc-79, unc-80, unc-82, unc-9, W03G11.4, W05H12.1, Y43F8C.3, Y54G2A.26, Y64G10A.7, Y73F8A.5, Y97E10AR.1, Y97E10C.1, zag-1, ZC581.9, zfh-2, ZK265.7, ZK287.1, zoo-1
